axial mesoderm development
Rattus norvegicus, Gene Ontology annotations

The process whose specific outcome is the progression of the axial mesoderm over time, from its formation to the mature structure. The axial mesoderm includes the prechordal mesoderm and the chordamesoderm. It gives rise to the prechordal plate and to the notochord.

Identifier: GO:0048318
Parent terms: is a mesoderm development
Child terms with annotated genes: axial mesoderm morphogenesis (5)
Aspect: biological process
Evidence codes: ISO sequence orthology

Genes annotated directly (2):
- Zic2 (Zic family zinc finger 2): involved in, ISO
- Zic3 (Zic family zinc finger 3): involved in, ISO

Genes annotated directly: acts upstream of or within, ISO (6):
Axin1, Epb41l5, Foxh1, Nog, Poglut1, Rpl38

Further genes annotated to more specific terms (3):
Tcf7l1, Nodal, Epha2
